# autosomal recessive nonsyndromic deafness 116

Organism: Homo sapiens
Source: Alliance of Genome Resources disease annotations
Evidence codes: IAGP association of genotype and phenotype

An autosomal recessive nonsyndromic deafness that has material basis in homozygous or compound heterozygous mutation in the CLDN9 gene on chromosome 16p13.3.

Associated genes (1):
- CLDN9 (claudin 9): implicated, IAGP

Identifier: DOID:0112162
Synonyms: autosomal recessive deafness 116; CLDN9-RELATED CONDITION; DFNB116; HEARING LOSS, AUTOSOMAL RECESSIVE 116
Parent terms: is a autosomal recessive nonsyndromic deafness
